Organism: Danio rerio
Source: Gene Ontology annotations
Aspect: biological process
Evidence codes: IBA biological aspect of ancestor; IEA electronic annotation; ISS sequence or structural similarity

Genes annotated directly (3):
- dgcr8 (DGCR8 microprocessor complex subunit): involved in, IEA; IBA
- mettl3 (methyltransferase like 3): involved in, ISS
- srrt (serrate RNA effector molecule homolog (Arabidopsis)): involved in, ISS; IBA

GO term: primary miRNA processing
A process involved in the conversion of a primary microRNA transcript into a pre-microRNA molecule.
Identifier: GO:0031053
Synonyms: pri-miRNA processing; primary microRNA processing; primary miRNA modification
Parent terms: is a miRNA processing
